GO term: positive regulation of muscle contraction
Species: Caenorhabditis elegans
Database: Gene Ontology annotations
Description: Any process that activates or increases the frequency, rate or extent of muscle contraction.
Identifier: GO:0045933
Synonyms: up regulation of muscle contraction; up-regulation of muscle contraction; upregulation of muscle contraction
Parent terms: is a regulation of muscle contraction; is a positive regulation of multicellular organismal process
Regulates: positively regulates muscle contraction
Child terms with annotated genes: positive regulation of smooth muscle contraction (33); positive regulation of striated muscle contraction (5)
Aspect: biological process
Evidence codes: IMP mutant phenotype

Genes annotated directly (3):
- exp-1 (Gamma-aminobutyric acid receptor exp-1): involved in, IMP PMID:14555952
- mec-15 (F-box/WD repeat-containing protein mec-15): involved in, IMP PMID:23527112
- unc-26 (Synaptojanin): involved in, IMP PMID:10931870

Further genes annotated to more specific terms (38):
- msp-49 (Major sperm protein 49)
- pbo-5 (Proton-gated ion channel subunit pbo-5)
- msp-32 (Major sperm protein 32)
- msp-152 (Major sperm protein 152)
- Y59H11AM.1 (Major sperm protein)
- msp-65 (Major sperm protein 19/31/40/45/50/51/53/59/61/65/81/113/142)
- Y59E9AR.7 (Major sperm protein)
- unc-22 (Twitchin;non-specific serine/threonine protein kinase)
- msp-33 (Major sperm protein 33)
- msp-3 (Major sperm protein 3)
- msp-36 (Major sperm protein 10/36/56/76)
- msp-59 (Major sperm protein 19/31/40/45/50/51/53/59/61/65/81/113/142)
- msp-77 (Major sperm protein 77/79)
- stim-1 (Stromal interaction molecule 1)
- msp-55 (Major sperm protein 55/57)
- msp-19 (Major sperm protein 19/31/40/45/50/51/53/59/61/65/81/113/142)
- msp-38 (Major sperm protein 38)
- Y59E9AR.1 (Major sperm protein)
- msp-64 (Major sperm protein 19/31/40/45/50/51/53/59/61/65/81/113/142)
- msp-57 (Major sperm protein 55/57)
- pbo-4 (Na(+)/H(+) exchanger protein 7)
- msp-56 (Major sperm protein 10/36/56/76)
- msp-81 (Major Sperm Protein)
- msp-53 (Major sperm protein 19/31/40/45/50/51/53/59/61/65/81/113/142)
- msp-40 (Major sperm protein 19/31/40/45/50/51/53/59/61/65/81/113/142)
- msp-113 (Major sperm protein 19/31/40/45/50/51/53/59/61/65/81/113/142)
- msp-50 (Major sperm protein 19/31/40/45/50/51/53/59/61/65/81/113/142)
- msp-79 (Major sperm protein 77/79)
- msp-31 (Major sperm protein 19/31/40/45/50/51/53/59/61/65/81/113/142)
- msp-10 (Major sperm protein 10/36/56/76)
- msp-76 (Major sperm protein 10/36/56/76)
- msp-142 (Major sperm protein 19/31/40/45/50/51/53/59/61/65/81/113/142)
- msp-63 (Major sperm protein 63)
- egl-19 (Voltage-dependent L-type calcium channel subunit alpha)
- msp-78 (Major sperm protein 78)
- msp-51 (Major sperm protein 19/31/40/45/50/51/53/59/61/65/81/113/142)
- msp-45 (Major sperm protein 19/31/40/45/50/51/53/59/61/65/81/113/142)
- unc-89 (Muscle M-line assembly protein unc-89)
